GO term: defense response to symbiont
Species: Xenopus laevis
Database: Gene Ontology annotations
Description: Reactions triggered in response to the presence of a symbiont that act to protect or prevent damage to the host.
Identifier: GO:0140546
Parent terms: is a defense response to other organism
Child terms with annotated genes: antimicrobial humoral response (5); innate immune response (44)
Aspect: biological process
Evidence codes: IEA electronic annotation

Genes annotated directly (3):
- ripk2.S (receptor interacting serine/threonine kinase 2 S homeolog): acts upstream of or within, IEA
- jak2.L (Janus kinase 2 (a protein tyrosine kinase) L homeolog): acts upstream of or within, IEA
- ripk2.L (receptor interacting serine/threonine kinase 2 L homeolog): acts upstream of or within, IEA

Further genes annotated to more specific terms (47):
- tlr2.S (toll like receptor 2 S homeolog)
- trim25.S (tripartite motif containing 25 S homeolog)
- fcn1.L (ficolin 1 L homeolog)
- XB5772270.L (provisional ortholog of tripartite motif containing 25 L homeolog)
- pycard.L (PYD and CARD domain containing L homeolog)
- dhx15.S (DEAH-box helicase 15 S homeolog)
- trim47.L (tripartite motif containing 47 L homeolog)
- fcn1.S (ficolin 1 S homeolog)
- trim65.L (tripartite motif containing 65 L homeolog)
- c3.L (complement C3 L homeolog)
- colec11.L (collectin subfamily member 11 L homeolog)
- pgq.L (preproprotein pGQ L homeolog)
- stat1.L (signal transducer and activator of transcription 1 L homeolog)
- tlr3.L (toll like receptor 3 L homeolog)
- tlr6.L (toll like receptor 6 L homeolog)
- xt6l.L (XT-6 like precursor L homeolog)
- trim25.L (tripartite motif containing 25 L homeolog)
- tbk1.L (TANK binding kinase 1 L homeolog)
- traf3.L (TNF receptor associated factor 3 L homeolog)
- stat1.S (signal transducer and activator of transcription 1 S homeolog)
- bpi.4.L (bactericidal permeability increasing protein, gene 4 L homeolog)
- bpi5.L (bactericidal permeability increasing protein 5 L homeolog)
- tlr1.L (toll-like receptor 1 L homeolog)
- XB5729975.S (novel C3HC4 type (RING finger) and B-box zinc finger protein with SPRY domain S homeolog)
- cybc1.L (cytochrome b-245 chaperone 1 L homeolog)
- trim14.S (tripartite motif containing 14 S homeolog)
- irak4.L (interleukin 1 receptor associated kinase 4 L homeolog)
- pglyrp1.S (peptidoglycan recognition protein 1 S homeolog)
- trim21.L (tripartite motif containing 21 L homeolog)
- bpi.L (bactericidal permeability increasing protein (provisional) L homeolog)
- magainins.L (magainins L homeolog)
- tifa.S (TRAF-interacting protein with forkhead-associated domain S homeolog)
- irak1.S (interleukin 1 receptor associated kinase 1 S homeolog)
- levi.L (levitide L homeolog)
- XB5762393.S (provisional ortholog of tripartite motif containing 25 S homeolog)
- dapk1.S (death associated protein kinase 1 S homeolog)
- trim39l.2.S (tripartite motif containing 39 like gene 2 S homeolog)
- trim39l.L (tripartite motif containing 39 like gene 1 L homeolog)
- traf3.S (TNF receptor associated factor 3 S homeolog)
- trim8.L (tripartite motif containing 8 L homeolog)
- XB5765006.S (provisional ortholog of tripartite motif containing 25 S homeolog)
- mid1l2.L (E3 ubiquitin-protein ligase Midline-1-like L homeolog)
- pld3.L (phospholipase D family member 3 L homeolog)
- stat4.L (signal transducer and activator of transcription 4 L homeolog)
- dapk1.L (death associated protein kinase 1 L homeolog)
- trim8.S (tripartite motif containing 8 S homeolog)
- MGC79670.L (MGC79670 protein L homeolog)
